Organism: Macaca mulatta
Source: Gene Ontology annotations
Aspect: biological process
Evidence codes: IEA electronic annotation

Genes annotated directly (1):
- ZIC3 (Zic family member 3): involved in, IEA

GO term: central nervous system segmentation
Division of the central nervous system into a series of semi-repetitive parts or segments.
Identifier: GO:0035283
Parent terms: is a segmentation; part of central nervous system development
